Congenital absence of vas deferens
Homo sapiens, DisGeNET, all sources

UMLS: C0266444
Class: Congenital Abnormality

Score 0.1 to 0.3 (5):
CFTR, ADGRG2, AR, HNF4A, HNF1B

Score below 0.1, mostly text-mined (5):
ABCC1, ABCB1, TBC1D9, MARCKSL1, WLS
